Organism: Danio rerio
Source: Gene Ontology annotations
Aspect: biological process
Evidence codes: IEA electronic annotation

Genes annotated directly (1):
- nip7 (NIP7 nucleolar pre-rRNA processing protein): involved in, IEA

Further genes annotated to more specific terms (15):
- brix1 (biogenesis of ribosomes BRX1)
- efl1 (elongation factor like GTPase 1)
- eral1 (Era like 12S mitochondrial rRNA chaperone 1)
- mdn1 (midasin AAA ATPase 1)
- nop53
- mterf4 (mitochondrial transcription termination factor 4)
- mtg1 (mitochondrial ribosome-associated GTPase 1)
- eif6 (eukaryotic translation initiation factor 6)
- znf574 (zinc finger protein 574)
- sbds
- rps28 (ribosomal protein S28)
- malsu1
- rpsa (ribosomal protein SA)
- mrm2 (mitochondrial rRNA methyltransferase 2)
- gtpbp10 (GTP binding protein 10)

GO term: ribosome assembly
The aggregation, arrangement and bonding together of the mature ribosome and of its subunits.
Identifier: GO:0042255
Parent terms: is a membraneless organelle assembly; part of ribosome biogenesis
Child terms with annotated genes: ribosomal large subunit assembly (8); ribosomal small subunit assembly (3); cytosolic ribosome assembly (4); mitochondrial ribosome assembly (5)
